Factor: RFXANK (regulatory factor X associated ankyrin containing protein)
Species: Homo sapiens
Database: ChIP-Atlas target genes
Method: ChIP-seq peaks within 1 kb of the transcription start site, averaged over public experiments; at most 1,000 genes are listed

Genes ranked by mean peak score (1000):
MYBPC2, TPP1, TOP2B, SULT2B1, HAUS5, NPAS4, HLA-DMA, YWHAQ, EPS15, HLA-C, MXI1, HLA-DMB, LOC100421372, HSPA14, CDNF, TRAPPC6A, BLOC1S3, HLA-A, PPP2R5D, PSMB8, MR1, RAB4B, CAMTA1, PCF11, HLA-F,
B2M, TSPYL4, DSE, HLA-E, COX14, BTN3A3, NASP, APOC1, TRIM26, RFX5, TNFAIP8, TAP1, PSMB9, HLA-DRA, BTN2A1, PSMD3, BTN3A2, BTN2A2, BTN3A1, ARAP1, HLA-DRB1, SOX12, HLA-B, GATAD2A, NUMA1,
LRTOMT, XKR7, MXD1, HLA-DPB1, VCP, PRDM10, ZNF672, IQSEC3, TEKT1, TTC9C, HNRNPUL2, MTRNR2L2, SLC2A12, HLA-DQB1, CD74, TSPYL2, PDXP, ZFAND4, PNRC2, RAP2A, GTF2IRD2B, CDKN2D, LRRC73, GTF2IRD2, KDM4A,
ACTR3C, MTRNR2L8, IFT57, CCND1, HTR5A, CA13, CELSR3, HLA-DOB, L1CAM, B9D1, APTX, GLRA1, ARRDC3, ZNF429, RAB37, HLA-DOA, CKS2, LTBP4, TSPYL1, CPLX2, EPHA10, MARK3, FAM47E-STBD1, FAM47E, DIP2A,
TAP2, BARHL1, CEP120, AKAP13, HLA-DPA1, MXD4, IP6K2, PJA2, SRSF3, DDX60L, CPLANE2, PDCD4, DNAJC1, MAPK8IP2, SNAP25, SNRPA, ACTMAP, POLL, DPCD, HNRNPH2, SCRT1, XRCC1, PINLYP, CHGB, WDR81,
PARVG, YWHAZ, TOB1, MPV17L2, CEBPB, CYB5R4, TYK2, TANGO2, ARVCF, SST, HPCA, MAP3K14, SLC39A3, GART, YPEL2, UBB, TAOK2, RBM42, RCL1, IRF9, SBK2, PIK3R3, ZNF865, SCRT2, WDR74,
VGF, MIB2, PNRC1, LHFPL5, NPPB, TMEM231, DDB2, CCNG2, NTSR2, TFCP2, PRMT5, VWC2L, KCNK12, BRD2, UNC80, THADA, GOLGB1, PEX3, ADAT2, STMN3, FAM76A, SMG8, TTC8, STAT3, CCDC34,
RANBP3, ZNF791, ZNF490, IQCH, AAGAB, IPO4, PSMF1, PTPRN, RAB40B, MED23, NIBAN2, ZNF692, SENP2, ACTR1B, CDK5RAP1, STX16, SPG11, ACKR4, ATRX, SLC39A10, INTS12, GSTCD, NGDN, NDUFV3, COMMD1,
TOR2A, AASS, GRM1, ARL6IP1, DSTYK, SIRT4, NRSN1, POLD2, POLDIP3, RPS7, SCAMP5, TINF2, TIGD1, PTPN4, NXPH4, EIF4E2, PMS2, MITD1, DDX41, CNOT1, AIMP2, AARS2, ZNF124, HLA-DRB5, ESCO1,
TACO1, POLR2J3, EBAG9, VPS53, ZCCHC3, CEP164, CCDC13, SRRM3, MTF2, TSPAN10, NPLOC4, HMGN4, SKA2, PRR11, SLC12A5, MFF, GTF3C3, TMEM242, DDIT4, MAP2K1, SEC23B, POLR1H, AAR2, BTG1, RPS6KA5,
DGLUCY, SNRPB, SLX1B, SLX1A, SF3A3, KANSL3, C12orf57, BOLA2B, BOLA2, RMND5A, NME1-NME2, NME1, DAD1, OGDHL, ZC3H7A, POLR3E, CDK4, KPNB1, FAM227B, DTWD1, SCFD1, H4C12, MRPS18C, LEMD3, HELQ,
SLC7A6OS, PRMT7, KCNAB2, TSSC4, SF3B5, CCNL1, HS3ST2, SF3B6, FAM228B, SLC33A1, SCAND1, SLC45A4, NRL, MMP24, DPP9, CRELD1, COPS7B, KDM3A, SVOP, ANK1, TMEM101, DPY19L4, UCP2, ZCCHC17, SNRNP40,
MRPL58, RBM28, SLC25A36, CCDC186, NUP42, CSTF1, AURKA, EIF2B5, CCDC86, RRN3, ABCC6, HIBADH, DCP1A, INO80B, AURKAIP1, RANBP2, MRPS23, TMEM170A, TTC6, FOXA1, ATP2B1, AATF, H4C4, MRPL44, CDK5RAP3,
CCAR2, ZNFX1, TMEM186, PMM2, PCNA, DLD, STAT1, PLEKHM3, MRPL45, IDI1, NEURL3, NDUFAF5, MRPS31, ESF1, CCDC88A, TBC1D19, PHF1, RABGGTA, ATAD3A, SCGN, MCM10, FRA10AC1, CKAP2, TRIP4, CTU1,
CHRNB2, DDX1, CCNC, HMGCR, RRM1, FAM8A1, KNL1, SELENOK, RARS1, FAM53C, CDC25C, BOLA2-SMG1P6, PSMA6, HEXA, TRMT61B, TOB2, GCFC2, GJA10, ATXN1L, STK25, PRRG2, NOSIP, SLC25A21, NEURL2, CPPED1,
RHOB, NDUFS3, LTV1, KBTBD4, ZNF165, TTI2, SPATC1L, MTIF2, RPL13, METTL9, E2F6, CNPY3, GRM2, RPS15, CCDC92B, TMEM198, SEC14L1, CHPF, ZNF253, STX18, SS18L2, NABP1, RNF130, RLF, PPP1R11,
L3MBTL2, KCNH6, G6PC3, CTSA, MDP1, ILF2, HIRIP3, TRIM74, SAR1B, AP3S2, SLC30A6, LRCH4, FBXO24, CWC25, CPNE9, RPS3A, NUF2, KCNH4, COG7, SNRPB2, PLK4, HES3, EMC9, EAPP, BRF2,
RWDD1, RPS6, FAM177A1, DUS2, DDX28, CHRM4, ATXN2L, WTAP, WDR11, TMEM53, SOD2, ARMH1, TOX4, SH2B1, RAB2B, PDE1C, NDUFAF1, GOT1, ABT1, DCAF10, THUMPD1, VPS25, CUTA, CHMP4A, SMARCD2,
EIF2D, CEP131, HAPSTR1, BRCA1, ZNF189, UQCC1, MRPL50, AIP, H4C3, SOCS7, ANKRD36C, NDUFAB1, SPOP, H4C15, H4C14, GPN3, FAM216A, ELMOD2, CRH, TRIAP1, RPL13A, PPWD1, PPM1D, NAGA, CENPK,
WDR36, GOSR2, ZSCAN12, TUT1, TPD52L2, TSLIG3B, DHX8, CENPA, SRP54, SLC9B1, RPS15A, LAMTOR5, TPP2, RABGGTB, NSFL1C, DMAP1, SACM1L, EGLN2, MYLIP, MRPL40, HIRA, COPS8, TSPAN31, NDUFS7, HRH3,
XRN2, SNF8, RPL5, POLR2C, NUDT2, NOL11, KIF24, UBP1, TSFM, RTEL1, CDK2AP1, ZBTB45, MARCHF4, UTP3, RUVBL1, PET117, KAT14, CHGA, ACTL6B, ZNF846, MOB4, CCR7, UTP11, IWS1, COPS4,
CCDC59, NUCLEOLIN, CFAP20, ARMC1, ARL14EP, UBE2F, NHLRC1, SLC35E2A, PRICKLE4, GINS3, FRS3, YIPF2, TIMM29, DYNLT2, STOML2, ERMARD, RBBP5, NOL7, IST1, DNAJC6, ABCA3, UGT2B10, PIP4P1, MBNL2, FOXJ3,
ATP1A1, RBL1, MANBAL, HIBCH, DHDDS, COX16, WASHC2C, NR1H2, MAPK1IP1L, SULT1A4, SULT1A3, RGPD2, RGPD1, PGBD5, HOMEZ, COPS7A, ATAD2B, SEZ6L2, ASPHD1, CRLS1, ZSWIM7, TTC19, H3-3B, C19orf53, TAF1C,
TAF10, SLC24A1, SARAF, INTS14, SYVN1, SRSF2, MFSD11, DBF4B, PAFAH2, HDAC4, FRG1, CDS2, ATP5MC1, AP3B2, TRMT6, MCM8, GIPC1, WDR75, TULP3, TEFM, TBCD, GOT2, FBXO34, ZNF460, TMA16,
POLR2J, PDE4A, MRPL3, GTF2H2C_2, TOMM22, NUP107, MRPL53, CYCS, ACTR3, NPDC1, UBE2Q1, PDRG1, NECAP2, RPLP0, POLG, PNN, TOP3B, TMEM208, SLC25A10, FBXL9P, DDX18, NAGK, CDIP1, CCDC107, ZNF593,
TXNDC16, SUOX, IDH3B, GPR137C, FAM149B1, ECD, E2F1, CCT4, C1orf232, AP1G2, UBA52, VTA1, PHKG2, NMBR, MRPL1, DRG2, CCDC83, FUS, CIC, BMS1, RUNDC3A, LAMP1, U2SURP, SNRPC, NSG2,
METTL3, ZNF23, TMEM183A, MARCHF7, HEXB, SEZ6, PNPT1, CDC14B, VPS29, TMEM181, RAD9B, HEATR5A, PSMB5, MST1, FITM2, UBFD1, THTPA, SNX17, KLF11, KIF15, KIAA1143, EIF2B4, EARS2, BRMS1L, TOMM5,
TCEA2, SESN3, POLR1F, NCOA3, HSP90B1, C6orf89, HSPA6, AP3M2, DPY30, BAIAP2, VPS28, SF3A2, PLEKHJ1, GDAP1L1, TBL3, HMGB1, CNTRL, NSA2, KDM8, GFM2, ANAPC11, ALYREF, ACSL6, SRRM1, DPP10,
RPL35A, DRC9, TBC1D13, NF2, ATP5MC3, PPCDC, EEF2K, DNAJC25-GNG10, DNAJC25, DCLRE1C, NUP153, DNAJC22, NABP2, CYLD, RABGEF1, TMEM222, NFKB2, KIF18B, PPP2R5C, CLK3, TRAK2, TPH2, STRADB, RPL23, LRRC59,
HTR1A, GPR158, CLVS1, VARS1, TBPL1, PGBD2, MTMR4, METTL13, CSTPP1, VPS52, UGGT1, RPS18, DNAH6, CNEP1R1, CA5A, FASTKD1, ZNF286A, THAP4, RPL10A, POR, MRPL17, ATG4B, ZSWIM1, ROMO1, NFS1,
TOMM6, EMC2, RPS21, RBM45, NOC3L, GORASP2, TTC4, TAMM41, DTD2, ARMC9, ZNF843, TK1, NUP54, CPNE4, CCDC174, TRMT11, GNE, DNER, UQCRQ, OVCA2, GDF9, UTP23, RETSAT, PEX6, OR1E2,
MAZ, LDHA, GPR6, AKAIN1, PCK2, KIFC3, TOR1AIP1, TCTN3, DYNLT4, GPCPD1, BTBD19, RALGAPA1, NRSN2, BANP, RIF1, NOB1, MVD, MAN2C1, DNM2, DENND4A, COPZ1, PPARD, SNRPE, PPP4R3B, NUS1,
IER5, HES6, CDC16, ATP5MC2, VAMP4, RPL27, MRPL27, EME1, EIF1, XBP1, WFDC3, TMEM147, THOC5, SLC44A1, ICAM1, GINS4, DNTTIP1, RRP15, NOP16, HIGD2A, DHRS4, DDT, DBI, C2orf76, TATDN3,
NSUN5, NSL1, MRPL19, GMPPB, TSEN54, TBCCD1, STIM1, SNAP47, JMJD4, EHD4, DNAJB11, CASKIN2, RPL37, PRLHR, PI4K2A, LOC100287896, LIPT2, SACK1D, PDK2, HEXIM1, LEMD2, ELF3, EIF3F, DNASE1L1, DNAJC27,
IFT38, CFAP418, TCHP, HERPUD1, EIF3CL, EIF3C, CASP8, RPS20, NUDT13, DUSP6, CALM2, ANAPC5, ZNF878, PLEKHH3, EIF1AD, COPS3, CALU, BANF1, SPRING1, SCYL3, SAXO2, RNFT2, PCID2, FBXO22, EFL1,
DCAF11, CUL4A, TTC5, SPAG16, SNRNP200, PGGT1B, NR1H3, NET1, MTERF1, EXD2, ACP2, RRP8, PABPN1, ILK, GSPT1, DLX6, DHX33, SECISBP2L, RBBP9, MRPL55, ATF6B, ALKBH3, RPS6KB2, NDUFV1, EXOSC6,
CHD8, ANKAR, TSNAX, TRMU, SOD1, SMIM26, NOLC1, NEK10, INPP5J, CTNNB1, PAXBP1, OPA1, MRPS17, HSPE1-MOB4, HSPE1, HSPD1, EMSY, EFCAB13, DYNC2I1, UQCC6, ALKBH2, ACBD4, TTLL4, PDSS2, PDCL,
NEK9, MEA1, KXD1, KLHDC3, IMPA1, H2BC17, H2AC17, GINS1, BCL7C, UCKL1, TMEM217, TBCE, TBC1D22B, SMIM8, SLC36A1, SDR39U1, PYROXD2, PDS5A, CREBL2, TRAPPC6B, P4HB, EFTUD2, COQ9, CIAPIN1, DNAAF19,
AQR, SNIP1, RPL31, PRCC, OTUD5, NOL10, NIP7, MIA2, MAGOH, GTF2H3, FAN1, EIF2B1, EIF2AK3, COG8, USP31, TMED2, TADA2B, SKP1, NUP93, NOL8, LRP10, ESYT3, DHRS4L2, DGAT1, CENPP,
CFAP184, TFDP2, SMARCAL1, SBF2, PTPRS, GMCL1, ETV4, YJU2, SURF6, PSMD9, PSMB4, HPD, ATOSA, FAM117B, CRKL, TEX14, RAD51C, NMS, MRPL21, KLF9, IGHMBP2, ARNT, ZNF341, XPO6, SKIC2
